Organism: Rattus norvegicus
Source: Gene Ontology annotations
Aspect: biological process
Evidence codes: ISO sequence orthology

Genes annotated directly (4):
- Ada (adenosine deaminase): involved in, ISO
- Cd24 (CD24 molecule): acts upstream of or within, ISO
- Dpp4 (dipeptidylpeptidase 4): involved in, ISO
- Fermt3 (FERM domain containing kindlin 3): involved in, ISO

Further genes annotated to more specific terms (9):
- Ccl5 (C-C motif chemokine ligand 5)
- Cd3e (CD3 epsilon subunit of T-cell receptor complex)
- Cxcl13 (C-X-C motif chemokine ligand 13)
- Piezo1 (piezo-type mechanosensitive ion channel component 1)
- Podxl (podocalyxin-like)
- Ptk2 (protein tyrosine kinase 2)
- Skap1 (src kinase associated phosphoprotein 1)
- Swap70 (switching B-cell complex subunit SWAP70)
- Wnk1 (WNK lysine deficient protein kinase 1)

GO term: regulation of cell-cell adhesion mediated by integrin
Any process that modulates the frequency, rate, or extent of cell-cell adhesion mediated by integrin.
Identifier: GO:0033632
Synonyms: regulation of cell-cell adhesion mediated by integrin complex
Parent terms: is a regulation of cell-cell adhesion; is a regulation of cell adhesion mediated by integrin
Regulates: regulates cell-cell adhesion mediated by integrin
Child terms with annotated genes: negative regulation of cell-cell adhesion mediated by integrin (2); positive regulation of cell-cell adhesion mediated by integrin (8)
